Organism: Homo sapiens
Source: Enrichr library GO Biological Process 2026
Set type: genes annotated to a Gene Ontology biological process
Resource: http://www.geneontology.org/

Genes (9):
- MAPK7 (mitogen-activated protein kinase 7)
- MAP2K5 (mitogen-activated protein kinase kinase 5)
- ADIPOQ (adiponectin, C1Q and collagen domain containing)
- APOA1 (apolipoprotein A1)
- IL10 (interleukin 10)
- KLF4 (KLF transcription factor 4)
- MYADM (myeloid associated differentiation marker)
- IL1RN (interleukin 1 receptor antagonist)
- WNK1 (WNK lysine deficient protein kinase 1)

Gene set: Regulation of Cell-Cell Adhesion Involved in Gastrulation (GO:0070587)
